Disease: parastremmatic dwarfism
Species: Xenopus tropicalis
Database: Alliance of Genome Resources disease annotations
Description: An osteochondrodysplasia characterized by severe dwarfism, kyphoscoliosis, stiffness of large joints and bowing and twisting of lower limbs that has material basis in heterozygous mutation in the TRPV4 gene on chromosome 12q24.11.
Identifier: DOID:0111539
Synonyms: parastremmatic dysplasia
Parent terms: is a autosomal dominant disease; is a scoliosis; is a intellectual disability; is a osteochondrodysplasia; is a kyphosis; is a Dwarfism
Evidence codes: IEA electronic annotation

Associated genes (5):
- LOC100494817 (transient receptor potential cation channel subfamily V member 4): implicated via orthology, IEA based on TRPV4 (Hsa)
- trpv4 (transient receptor potential cation channel, subfamily V, member 4): implicated via orthology, IEA based on TRPV4 (Hsa)
- trpv4l (transient receptor potential cation channel, subfamily V, member 4 like, gene 1): implicated via orthology, IEA based on TRPV4 (Hsa)
- trpv4l.2 (transient receptor potential cation channel, subfamily V, member 4 like, gene 2): implicated via orthology, IEA based on TRPV4 (Hsa)
- trpv4l.3 (transient receptor potential cation channel, subfamily V, member 4 like, gene 3): implicated via orthology, IEA based on TRPV4 (Hsa)
